Organism: Homo sapiens
Source: Probes & Drugs

Targets (29):
- ABCB11 (ATP binding cassette subfamily B member 11): biochemical pActivity 4.24
- ADRA2A (adrenoceptor alpha 2A): biochemical pActivity 5.61; cellular pActivity 5.77
- ADRA2B (adrenoceptor alpha 2B): biochemical pActivity 5.13
- ADRA2C (adrenoceptor alpha 2C): biochemical pActivity 5.82
- ALDH1A1 (aldehyde dehydrogenase 1 family member A1): biochemical pActivity 4.62
- CA1 (carbonic anhydrase 1): inhibitor
- CA12 (carbonic anhydrase 12): inhibitor
- CA13 (carbonic anhydrase 13): inhibitor
- CA14 (carbonic anhydrase 14): inhibitor
- CA2 (carbonic anhydrase 2): inhibitor
- CA3 (carbonic anhydrase 3): inhibitor
- CA4 (carbonic anhydrase 4): inhibitor
- CA5A (carbonic anhydrase 5A): inhibitor
- CA5B (carbonic anhydrase 5B): inhibitor
- CA6 (carbonic anhydrase 6): inhibitor
- CA7 (carbonic anhydrase 7): inhibitor
- CA9 (carbonic anhydrase 9): inhibitor
- CYP2C9 (cytochrome P450 family 2 subfamily C member 9): biochemical pActivity 5.4
- CYP2D6 (cytochrome P450 family 2 subfamily D member 6 (gene/pseudogene)): biochemical pActivity 4.9
- CYP3A4 (cytochrome P450 family 3 subfamily A member 4): biochemical pActivity 4.9
- FBXO3 (F-box protein 3): biochemical pActivity 4.8
- FFP: biochemical pActivity 4.25
- KDM4E (lysine demethylase 4E): biochemical pActivity 4.8
- KMT2A (lysine methyltransferase 2A): biochemical pActivity 4.85
- MEN1 (menin 1): biochemical pActivity 4.85
- NR1I2 (nuclear receptor subfamily 1 group I member 2): biochemical pActivity 4.96
- PKM (pyruvate kinase M1/2): biochemical pActivity 4.4
- SLC12A3 (solute carrier family 12 member 3): inhibitor; drug target
- TSHR (thyroid stimulating hormone receptor): biochemical pActivity 4.8

Compound: BENZTHIAZIDE
